Organism: Sus scrofa
Source: Gene Ontology annotations
Aspect: biological process
Evidence codes: IEA electronic annotation

Genes annotated directly (1):
- SCN10A (sodium voltage-gated channel alpha subunit 10): involved in, IEA

Further genes annotated to more specific terms (2):
TRPM4, CACNA1C

GO term: AV node cell action potential
An action potential that occurs in an atrioventricular node cardiac muscle cell.
Identifier: GO:0086016
Synonyms: atrioventricular node cardiac muscle cell action potential; AV node cardiac muscle cell action potential
Parent terms: is a cardiac muscle cell action potential; part of AV node cell to bundle of His cell signaling
Child terms with annotated genes: membrane depolarization during AV node cell action potential (2)
